Organism: Homo sapiens
Source: miEAA, NPInter mature

microRNAs (14):
hsa-miR-526b-3p, hsa-miR-106b-3p, hsa-miR-6866-3p, hsa-miR-106a-3p, hsa-miR-147b-3p, hsa-miR-193b-3p, hsa-miR-532-3p, hsa-miR-335-3p, hsa-miR-188-3p, hsa-miR-488-3p, hsa-miR-93-3p, hsa-miR-519d-3p, hsa-miR-382-5p, hsa-miR-20b-3p

microRNA set: AP003419.16
